# sole

Organism: Homo sapiens
Source: Harmonizome dataset GeneRIF Biological Term Annotations
Set type: biological term
Association: gene-biological term associations from literature-supported statements describing functions of genes
Measurement: association by literature curation

Genes (68):
APC, APOBEC3G, APOC1, AQP7, ATP1A3, ATR, AZGP1, BST2, CACNA1D, CAMP, CCL4, CCR5, CD19, CD46, CDC25A, CETP, CHEK1, CHIT1, CTLA4, CYP17A1, EGFR, EPOR, ERBB2, ERCC1, ESR2,
F13A1, FBN1, FBXW7, FGF19, FGFR3, HGF, IGF1R, ITIH4, JAK2, KIR3DS1, KMT5A, MAPT, MMP1, MYC, MYD88, NGFR, NODAL, NR4A3, NRAS, PANK2, PCSK9, PDE5A, PINK1, POLG, PPP3CA,
PRKRA, PTPN22, RAC1, ROBO2, RYR1, SGCE, SLBP, SMARCB1, SOD1, TAP1, TFPI2, TNFAIP3, TNFRSF12A, TOR1A, TP63, TTR, UBE2I, YWHAE
